# early bell stage tooth

Organism: Mus musculus
Source: Alliance of Genome Resources curated wild-type expression
Aspect: anatomical structure

Genes expressed here (45):
- Hmga2 (high mobility group AT-hook 2): (TS24, RNA in situ) PMID:22639370
- Sox2 (SRY (sex determining region Y)-box 2): (TS24, immunohistochemistry) PMID:26010446
- Foxc1 (forkhead box C1): (TS24, RNA in situ) PMID:22639370
- Cdc42 (cell division cycle 42): (TS25, immunohistochemistry) PMID:29684584
- Fubp1 (far upstream element (FUSE) binding protein 1): (TS24, RNA in situ) PMID:22639370
- Becn1 (beclin 1, autophagy related): (TS24, immunohistochemistry) PMID:23793984
- Slit1 (slit guidance ligand 1): (TS24, RNA in situ) PMID:12591596
- Rps10 (ribosomal protein S10): (TS24, RNA in situ) PMID:22639370
- Pa2g4 (proliferation-associated 2G4): (TS24, RNA in situ) PMID:22639370
- Fgf4 (fibroblast growth factor 4): (TS24, RNA in situ) PMID:12591596
- Zfp36l1 (zinc finger protein 36, C3H type-like 1): (TS24, RNA in situ) PMID:22639370
- Etv5 (ets variant 5): (TS24, RNA in situ) PMID:22639370
- Mid1 (midline 1): (TS24, RNA in situ) PMID:22639370
- Emx2 (empty spiracles homeobox 2): (TS24, RNA in situ) PMID:22639370
- Pitx3 (paired-like homeodomain transcription factor 3): (TS24, RNA in situ) PMID:22639370
- Hoxb6 (homeobox B6): (TS24, RNA in situ) PMID:22639370
- Lin28b (lin-28 homolog B): (TS24, immunohistochemistry) PMID:28683410
- Taf10 (TATA-box binding protein associated factor 10): (TS24, RNA in situ) PMID:22639370
- Vcan (versican): (TS24, immunohistochemistry) PMID:31034318
- Ybx3 (Y box protein 3): (TS24, RNA in situ) PMID:22639370
- Mcm2 (minichromosome maintenance complex component 2): (TS24, RNA in situ) PMID:22639370
- Fhl2 (four and a half LIM domains 2): (TS24, immunohistochemistry) PMID:22461197
- Lin28a (lin-28 homolog A): (TS24, immunohistochemistry) PMID:28683410
- Foxb1 (forkhead box B1): (TS24, RNA in situ) PMID:22639370
- Hnrnpab (heterogeneous nuclear ribonucleoprotein A/B): (TS24, RNA in situ) PMID:22639370
- Hsp90ab1 (heat shock protein 90 alpha (cytosolic), class B member 1): (TS24, RNA in situ) PMID:22639370
- Mxi1 (MAX interactor 1, dimerization protein): (TS24, RNA in situ) PMID:22639370
- Ets1 (Ets proto-oncogene 1, transcription factor): (TS24, RNA in situ) PMID:33460639
- Hey2 (hairy/enhancer-of-split related with YRPW motif 2): (TS24, RNA in situ) PMID:22639370
- Mcm5 (minichromosome maintenance complex component 5): (TS24, RNA in situ) PMID:22639370
- Pitx1 (paired-like homeodomain transcription factor 1): (TS25, RNA in situ) PMID:18082678
- Nell1 (NEL-like 1): (TS24, immunohistochemistry) PMID:23264108
- Mdk (midkine): (TS24, immunohistochemistry) PMID:7698992; (TS24, RNA in situ) PMID:7698992
- Pcna (proliferating cell nuclear antigen): (TS24, immunohistochemistry) PMID:26010446
- Kctd1 (potassium channel tetramerisation domain containing 1): (TS24, RNA in situ) PMID:33460639
- Ehmt2 (euchromatic histone lysine N-methyltransferase 2): (TS24, RNA in situ) PMID:22639370
- Yeats4 (YEATS domain containing 4): (TS24, RNA in situ) PMID:33460639
- Tead1 (TEA domain family member 1): (TS24, immunohistochemistry) PMID:33984529
- Tfap2b (transcription factor AP-2 beta): (TS24, RNA in situ) PMID:22639370
- Nucleolin (nucleolin multifunctional protein): (TS24, immunohistochemistry) PMID:17562718; (TS24, RNA in situ) PMID:17562718
- Hnrnpr (heterogeneous nuclear ribonucleoprotein R): (TS24, RNA in situ) PMID:22639370
- Dlx2 (distal-less homeobox 2): (TS24, immunohistochemistry) PMID:7554927
- Lsm4 (LSM4 homolog, U6 small nuclear RNA and mRNA degradation associated): (TS24, RNA in situ) PMID:22639370
- Cnbp (cellular nucleic acid binding protein): (TS24, RNA in situ) PMID:22639370
- Mcm7 (minichromosome maintenance complex component 7): (TS24, RNA in situ) PMID:22639370

Identifier: EMAPA:36743
Parent terms: is a bell stage tooth
